presumptive forebrain
Danio rerio, Alliance of Genome Resources curated wild-type expression

Embryonic structure that gives rise to the forebrain.

Identifier: ZFA:0000062
Synonyms: presumptive prosencephalon
Parent terms: is a embryonic structure; part of presumptive brain; part of anterior presumptive neural plate
Aspect: zebrafish anatomy

Genes expressed here (7):
- bmp2b (bone morphogenetic protein 2b): (Gastrula:Shield, RNA in situ) PMID:11748837
- cyp26a1 (cytochrome P450 family 26 subfamily A member 1): (Gastrula:75%-epiboly, RNA in situ) PMID:18929555; (Gastrula:75%-epiboly, RNA in situ) PMID:18031199; 1 more
- olig2 (oligodendrocyte lineage transcription factor 2): (Gastrula:75%-epiboly, RNA in situ) PMID:12167410
- otx1 (orthodenticle homeobox 1): (Gastrula:75%-epiboly, RNA in situ) PMID:7893604; (Gastrula:Shield, RNA in situ) PMID:7893604
- otx2b (orthodenticle homeobox 2b): (Gastrula:90%-epiboly, RNA in situ) PMID:9118801; (Gastrula:Shield, RNA in situ) PMID:7893604; 5 more
- zic1 (zic family member 1 (odd-paired homolog, Drosophila)): (Gastrula:75%-epiboly, RNA in situ) PMID:17079266
- zic3 (zic family member 3 heterotaxy 1 (odd-paired homolog, Drosophila)): (Gastrula:Shield, RNA in situ) PMID:11748837
